# Pramipexole

Organism: Homo sapiens
Source: Harmonizome dataset HMDB Metabolites of Enzymes
Set type: metabolite
Association: protein-metabolite associations by manual literature curation
Measurement: association by literature curation

A member of the class of benzothiazoles that is 4,5,6,7-tetrahydro-1,3-benzothiazole in which the hydrogens at the 2 and 6-pro-S-positions are substituted by amino and propylamino groups, respectively. (Chemical Entities of Biological Interest Ontology, CHEBI_8356)

Genes (16):
- ADRA2A (adrenoceptor alpha 2A)
- ADRA2B (adrenoceptor alpha 2B)
- ADRA2C (adrenoceptor alpha 2C)
- DRD1 (dopamine receptor D1)
- DRD2 (dopamine receptor D2)
- DRD3 (dopamine receptor D3)
- DRD4 (dopamine receptor D4)
- DRD5 (dopamine receptor D5)
- HTR1A (5-hydroxytryptamine receptor 1A)
- HTR1B (5-hydroxytryptamine receptor 1B)
- HTR1D (5-hydroxytryptamine receptor 1D)
- HTR2A (5-hydroxytryptamine receptor 2A)
- HTR2B (5-hydroxytryptamine receptor 2B)
- HTR2C (5-hydroxytryptamine receptor 2C)
- SLC22A1 (solute carrier family 22 member 1)
- SLC22A2 (solute carrier family 22 member 2)

Link: http://www.hmdb.ca/metabolites/HMDB14557
